# HELF cell

Organism: Homo sapiens
Source: TISSUES (Jensen lab), knowledge channel; confidence from 1 to 5
Aspect: BrendaTissueOBO

Human embryonic lung fibroblast cell line.

Genes annotated directly (1):
- SFRP1 (secreted frizzled related protein 1): confidence 4, UniProtKB-RC

Identifier: BTO:0003034
Parent terms: is a lung fibroblast cell line; is a embryonic fibroblast cell line
